Gene list: MP:0001922 reduced male fertility
Species: Mus musculus
Database: Enrichr library MGI Mammalian Phenotype 2017
Set type: genes associated with a phenotype

Genes (212):
Ttll5, Pmp22, Dido1, Amhr2, Zbtb16, Myo7a, Pin1, E2f4, Esr1, Usp2, Mfge8, Chtf18, Cst3, Cacna2d2, Ar, Aff1, Csf1, Lum, Lrp8, Zfp318, Cftr, Kcnj6, Otx2, Ccna1, Cyp19a1,
Odf2, Igf2r, Strbp, Tex19.1, Ca2, Taldo1, Usf2, Atp8b3, Bub1, Prkar1a, Atat1, Nkd1, Insl5, Wdr48, Slc35c1, Tnp1, Qki, Ghr, Bmp8a, Glrb, Celf1, Ror2, Rapgef6, Sms, Nr1d1,
Bdnf, Ncoa2, Kitl, Crem, Lbr, Rad21, Dcx, Pum1, Amh, Phf13, Cpeb1, Ap1g1, Ppp1r13l, Magel2, Atcay, Nxf2, Nkx2-2, Btrc, Inpp5b, Csf1r, Bcl6, Fanca, Hoxd13, Cacna1a, Adam2,
Gmcl1, Cux1, Chd7, Sox8, Rhcg, Insl6, Adcy3, Oprm1, Trpv6, H3f3a, Elovl2, Ncoa6, Wwox, Ovol1, Rnf8, ADAM24P, Arid5b, Cdc14b, Hmgb2, Usp19, T, Vdr, Tshr, Lin28a, Grid2,
Atf4, Polg, Nr2c2, Cdk2, Selenop, Nsun7, Apob, Atn1, Prlr, Ghrhr, Ldhc, Ddhd1, Gamt, Sharpin, Sox2, Apaf1, Rnf168, Kmt2c, Tyrp1, Aire, Rln1, Ccne2, Ehd4, Ash1l, Pla2g6,
Snai2, Pgk2, Irs2, Foxn1, Tbx3, Kit, Taf7l, Clcn3, Ctnna2, Spag9, Pot1b, Best1, Scara5, Pcsk4, Smarcad1, Agtpbp1, Pcyt1b, Rxfp1, Aspm, Dnaja1, Mtm1, Nsmf, Slirp, Psip1, Cntnap1,
Lhx3, Ank, Nacc1, Tekt4, Prkg1, Plag1, Emc10, Thra, Pou5f2, Semg1, Ddr2, Gabrg2, Epha4, Pla2g3, Sulf2, Pltp, Fkbp4, Oca2, Lep, Piwil4, Vasn, Xpa, Lhcgr, Gdf5, Psme4,
Lepr, Rarg, Fshr, Pip5k1a, Gtf2i, ZNF35, Hoxa11, Vipr2, Ace, Gria3, Parp11, Cyp17a1, Sh2b1, Hip1, Cdk4, Rad18, Hspa4l, Hoxa10, Ube3a, Gpx4, Gpx5, Zeb1, Chdh, Gba2, Npr2,
Fancg, Kcnn2, Plcb1, Hsd17b4, Adra1b, Pip5k1b, Grin1, Chst10, Hook1, Adgrg2, Ephb6, Clip1
